Organism: Homo sapiens
Source: Probes & Drugs

Targets (4):
- GUCY1B2 (guanylate cyclase 1 soluble subunit beta 2 (pseudogene)): activator; drug target
- GUCY1B1 (guanylate cyclase 1 soluble subunit beta 1): activator; drug target
- GUCY1A1 (guanylate cyclase 1 soluble subunit alpha 1): activator; drug target
- GUCY1A2 (guanylate cyclase 1 soluble subunit alpha 2): activator; drug target

Compound: cinaciguat
